Gene set: NIH:OVCAR-3
Species: Homo sapiens
Database: Harmonizome dataset Klijn et al., Nat. Biotechnol., 2015 Cell Line Gene Expression Profiles
Description: Human caucasian ovary adenocarcinoma cell line; established from a 60 years old caucasian female. (BRENDA Tissue and Enzyme Source Ontology, BTO_0000812)
Set type: cell line
Association: gene-cell line associations by differential expression of gene across cell lines
Measurement: gene expression by RNA-seq

High expression (881):
DYRK1B, NDUFA3, TSEN34, SPON1, CNOT3, TFPT, CD47, OPHN1, PRPF31, ZNF780A, PLD3, WDR5B, KPNA1, LRFN1, MBOAT7, AMOTL2, TMC4, UMPS, RYK, NF1, RAB11FIP4, ZNF780B, CYTH3, SERTAD3, MTCL2,
ARHGEF17, SLC49A4, SAMD4B, USP25, CLNS1A, SUPT5H, LOC100287837, TMCC3, PLEKHG2, FHDC1, RAI14, PPFIBP1, NPR1, C19orf47, INTS4, KCTD21-AS1, KCTD21, PAF1, C19orf12, HSPBAP1, RSF1, PAX8, MED29, AKT2, LENG1,
TWNK, ZNF148, LENG8, RAB11FIP2, ALG8, PLXNB1, NF2, IFT57, DNAJC11, OSBPL11, OGFOD3, THAP3, PSMD8, MORF4L2, LZTS2, LOC100506504, MAP3K10, USF3, PSMC4, ZNF562, HDAC7, USP35, NTN1, TIMM50, EID2,
PAK4, FAM171A2, POP4, PRX, WBP1L, ZMYM1, NECTIN3, ATR, NDUFC2-KCTD14, LENG9, ZNF573, DNAJC16, THOC5, GEMIN2P2, KAZN, GFER, TIMMDC1, EMSY, PIK3R4, TMC6, GDPD5, FAAP20, NDST1, AGRN, RPS3,
NDUFC2, DNAAF2, URI1, SAMD15, SH3RF1, ARHGAP29, MRPL43, ULK4, ATXN7, SCD5, PHF13, ZNF546, FBL, THAP12, CMTM6, DDI2, PARD3B, SARS2, MYO10, PAK1, PPP1CB, SSC4D, AAMDC, ARMC7, ABCD4,
CDC37L1, OSER1-DT, CDR2L, KDM5C, RC3H2, PRKCI, NMU, RPS16, PLEKHM2, EIF3K, PRRT3, WDR11, CSNK1G1, ACER3, LOC100129534, PCTP, REP15, ZNF585B, FCHO2, EID2B, RAB6B, SLC20A2, EPN2, SLC5A3, CMTM7,
FAM168A, CSNK1D, LMCD1, GFOD3P, LOC100129550, SPEN, WWC2, BCORL1, ITGB8, SKI, SLC35F5, C2orf68, CMYA5, MRPS12, ZNF503, GTF3C4, KAT6B, AMOT, MORN1, BOC, CELSR2, DNAJC13, GPS1, DTX3L, ZNF462,
CCDC6, MRPS6, NOL9, MARCHF3, NEK11, SPRN, GSK3B, HOXA5, GPR162, UVRAG, SIPA1L3, TRAPPC10, FAM199X, SPOCK2, MTG1, CFAP44, NAB1, ICE2, TRIM44, TTC17, UBE4B, ZNF585A, CACUL1, INTS11, C1orf159,
TUG1, ZNF740, YIF1B, CXADR, CSPG5, IGSF9, GTPBP8, LOC100506127, CAMTA1, MTMR1, SPINT2, TRAK1, PLEKHG1, MTOR, HUWE1, FRMD5, CCNE1, SERTAD1, LGR4, TSPAN12, ZHX2, SLC2A12, GPR157, FGF18, ZBTB48,
SNX4, FAT2, B4GALT5, NUDT16, HMGN3-AS1, ATXN7L3, RERE, ARK2N, MLF1, RUVBL1, NUCKS1, RIPK4, ICMT, KIF1B, PRICKLE1, TM7SF2, RER1, CDC42BPB, DYRK2, NR1D2, TASP1, MIX23, OSBPL10, CATSPERG, SCARA3,
TRAF4, B3GALT6, TMEM240, SLC25A34, PPA1, ZNF875, NOTCH2, DIPK1B, ANKEF1, DLX4, LRRC47, ACKR2, ZDHHC13, NUBP2, WRAP73, BRD3OS, MEX3A, FJX1, MYO7A, AFAP1, ECH1, PALM, BAIAP2-DT, MED21, TNFRSF25,
PRR14L, HIF1AN, REST, LAPTM4B, SLC35E2A, GMEB2, UBIAD1, CBX1, LTN1, CAPN5, SNHG16, SGPL1, SLC2A9, TMCC1, POLG2, METRNL, PLEKHG5, UBE2J2, INTS3, YEATS2, RPN1, MANSC1, CEP95, CBLB, SLF2,
CPTP, NCOA2, LOC148413, JDP2, MEIS1, ZNF607, CNOT7, KPNA4, NDUFB10, RAPGEF3, IP6K2, PELI1, NATD1, KCTD1, ZBED5, RIBC1, VPS13D, CTXN1, SMIM12, CACNB3, U2SURP, QSER1, MIR641, NCKAP5L, TPK1,
PRKCZ, ZNF609, DRC10, ARHGEF19, UBE2G2, RYR1, TLE1, RCL1, PLEKHF1, CDKN1C, SPATA2, SPSB3, KLHL28, HMGN3, ZFP36, GGCX, SNHG9, HM13, MAPK1IP1L, IFT80, PTGR2, CEP104, RMP64, ANKRD33B, YES1,
SFMBT1, YME1L1, NFIB, PGS1, DPCD, FAM89B, MCU, ZFP64, SON, SAXO2, UBXN2B, STON2, SPECC1L, TUBGCP2, TUSC2, AQP11, AIF1L, CFAP206, LTBP1, HDAC8, PGAP2, H2BC4, SLC35E2B, CRISPLD2, HIPK3,
RFNG, WDFY3, SLC48A1, RALGAPB, MYADM, SPICE1, PGM2L1, PRDM15, THOC7, NCKIPSD, LIMK2, RESF1, MED9, ZNF598, PDE7A, CABLES2, STON1-GTF2A1L, PIK3C2A, PRPF40B, ADAM10, STON1, MTHFR, GOLGB1, NOTCH3, PPARGC1B,
SSPN, GBA2, MED13, MIB2, ZNF260, NIPSNAP1, NPR3, RNF208, ACTR1A, PSMD6, HOXA3, KRAS, SACK1G, OLFM2, TM9SF3, GMFB, ZNF687, H2BC21, SURF1, ENAH, GLDC, SLX4IP, ZNF133, DNAAF4, BPTF,
SLC25A36, AGTRAP, SLC5A10, CP, SERPINH1, ZNF252P, COL18A1, SYNGR3, KIF13A, SYNJ2BP, DCAF5, KIF3B, MGA, SUFU, MPRIP, MTMR3, AREL1, IFT43, EIF4G2, LOC100507291, TTC3P1, COIL, ZBTB34, TAOK1, NUAK2,
MICAL2, ZNF618, BBX, APC, BRD10, PARP9, CDK11B, MINDY2, LAMA5, RABGAP1, BID, PLPP6, BHLHE41, USP54, DHCR24, USP22, KMT2D, EXOC7, FTSJ3, PBX1, H2BC8, CCDC22, C1QTNF12, FBLIM1, GART,
ZBTB6, ADGRG1, IFT122, URB1, ENKD1, FNBP1, TFG, SCAP, PUM3, CLSTN1, RAE1, RPS6KC1, EPB41L4A, PEX14, WLS, MIDEAS, NYNRIN, TCEAL8, NAA50, GPR107, MDK, BCAM, TMEM184C, TFDP2, NFKBID,
CRIP2, PYGO2, POLL, TSC2, ZER1, MARCHF8, CCNG2, MRPL3, PPP2R3A, UBA2, DNAH17, EPS8L1, KLHL35, DDX42, INPP5A, TBL3, NTHL1, TET3, RBFOX3, PRRC2B, HPS3, PLTP, DBR1, CDK11A, BCL9,
PTPRJ, FAM162A, TOPBP1, KCNH3, EIF4G1, SIX4, AKAP6, ISY1-RAB43, NHSL1, USP46, CILP2, DAB2IP, UQCRC1, PRSS12, SLC25A33, GDAP2, SIRT2, CASKIN2, ITGB5, COX10, BEX3, TSKU, THBS4, TRAF7, CAPRIN1,
CASC2, ARIH1, ZNF420, PLAGL2, ANK3, KCNK6, LSM14A, COMMD2, MAN1A2, PARP14, SYNE2, LOC100291105, ATP5MK, MORC2, MINPP1, PLEKHB1, CTSV, PEAK1, UBQLN4, DYNLL2, ST6GALNAC2, FAM222B, EIF4EBP2, REM2, SEPTIN8,
DRC3, FAM117A, HEXIM1, ZACN, INPPL1, RBM38, GPR156, JPT1, CTBP2, CLBA1, RASL10B, CDKN2AIP, NHSL3, ISY1, BLTP1, OLFML2A, ARHGAP24, ZBTB17, FMR1, ZXDC, INTU, LSR, CACFD1, MSL2, TM7SF3,
GRAMD2A, TIAL1, MTUS1, ZNF461, IRF2BPL, DZANK1, GNAQ, ARFIP2, ZNF527, MAPK8IP1, IFT70A, PTGS1, NR2F6, DNAI7, RFX3, CDS1, TGIF2, TET2, CCDC146, RBSN, NUP160, SCNN1D, GAB2, RWDD2B, ZFYVE21,
OXTR, NOL4L, FBXO44, SMC1A, RALBP1, AURKAIP1, DFFA, NFKBIB, EFNA5, AK8, MCRIP1, ZNF317, AUTS2, MED22, ESPN, DNAJB13, XYLT2, PARL, LRP6, PRDM2, DHX36, PPL, HDAC11, RAB7A, GNB1,
HLTF, PAIP1, PTPN23, IFT20, RNF114, SUMO3, PIANP, BEND3, ZFTA, UBP1, THEMIS2, SRGAP3, ZNF707, ATP5PF, RPS9, RGS10, RGP1, SMURF2, FRAT2, GON4L, PARP6, MRPL20, SPTAN1, PEX26, CCNT1,
LOC729162, IGF2BP2, EGLN3, ABLIM1, VEZF1, KLHL13, H4C8, MKS1, SHROOM3, ENTREP3, ZNF529, DNM3, NAALAD2, STRBP, ANKS1A, OBSCN, GNAS, KHDC4, IL17RD, SMG8, C21orf91, ANK2, ZFHX2, GRAMD1A, MAPKAP1,
LCOR, SNAPC4, IPO8, PLPPR3, NCS1, DRC2, RBMXL1, USP39, SMG5, MIIP, ZNF507, CCDC183-AS1, DVL3, TEAD2, SDF2, UBAP1, LOC642852, KLC1, CUEDC2, BAG5, BTRC, DMKN, EHMT1, BLTP2, PSKH1,
WWP1, ADAMTS13, TMEM203, ZNF248, SPTBN2, MIR600HG, SMIM19, MMP15, DISC1, PRKX, C19orf33, KIAA1549L, AGO2, TANC2, HLCS, ZDHHC23, ZNF512B, EPHA2, ARID5B, VPS39, SLC38A1, NBDY, KLHDC10, DHX8, DLG5,
MOCS3, LNPEP, MTA1, H2BC18, COL2A1, HMGN1, PBLD, PPA2, SLC34A3, DHX40, STK17B, SCAF4, DYDC2, KDM5B, ARMC8, UBXN7, LRFN3, TET1, EFNB3, GNRHR, EGFL7, OTUD4, ITSN1, NOC2L, AMER1,
TP53INP1, MOB3B, SMARCC1, FLJ22184, ZNF146, EIF2AK3, CCS, RHPN2, APOE, CLIP3, ZC2HC1C, LBH, SMPDL3B, ADAM1A, OSR2, ARMH3, ZBTB5, CSAD, EFCAB12, TTPAL, SBF2, FHIP1A, LDB1, AAMP, CRHR1,
SETD4, EPN3, UBE2O, FASN, PRUNE1, SOCS3, NRAV, PLIN5, DDX5, METTL2A, DVL1, PCNX3, ZDHHC21, IKZF2, ITPR2, SETD1B, FAR1, SMC4, MACROH2A2, HELZ, AHNAK, CDH23, CELSR1, ARHGEF37, MSLN,
SOCS4, ZNF623, ASS1, GTF2E1, ZNF467, LARGE2, ARFGEF1, CSRNP2, SCNN1A, SAMD8, MBD6, GID8, YTHDF3, MRPS34, CENPS-CORT, GALR2, CHCHD1, FBXO34, C10orf95-AS1, EMID1, ZNF641, ENO1, KAT14, POLQ, SDHAF1,
TSC1, PLXNA1, SUPT6H, THBS3, DLL3, KIAA0232, POGLUT1, LOC100653137, H2BC12, AGBL2, THAP8, FRAS1, LZIC, TOGARAM1, IFT70B, OTUB1, TTYH1, IFNAR1, DMTN, MAPK8IP3, OAZ2, L1CAM, PWWP2B, CDV3, SENP5,
CCNJ, DCAF10, WNK2, SLIRP, KDM6B, RNF31

Low expression (698):
ETAA1, PDE6D, STRIP2, TAF3, STX2, C16orf95, SNORA29, ACTMAP, SNHG32, ZNF688, MINAR1, FDXACB1, TANGO6, MIR3620, SNORA21, MT-TN, HERC3, ACTA1, SPRYD7, ZNF267, CDR2, MCEE, SDCBP2, RAB8A, ZNF674-AS1,
NDE1, VPS4A, ARL8B, SBDSP1, STAG3L4, LIN7B, VPS33B, SNORD68, LYPLAL1, RBM3, KXD1, WASHC3, SLC7A6OS, CFDP1, RTTN, MTRNR2L2, ARL13A, HDDC3, MLX, HIBADH, MYH11, LAT2, SNORA8, TMEM50A, LOC100132215,
SNORD20, RAD51D, ABHD16A, RNF138P1, TMEM101, UFSP1, SLC7A6, MSRA, MPHOSPH6, CCR10, ALG9, NT5C3A, DTD2, PRSS27, LOC100506083, HSP90AB2P, PPP1R3E, TRIM72, ZNF689, RPS28, ZNF747, NOL12, PTPRE, POLK, ABCA15P,
PPP2R1A, HTR2B, CWC25, TMEM145, IFT38, NR2C2AP, GPKOW, NOMO1, GUSB, SMIM7, TKTL1, LOC153684, UBOX5-AS1, GGNBP2, SNORD33, THOC6, NUDT4B, RPL13AP5, PTPN9, IRX5, EID3, AEN, CDADC1, PTPRA, GLRX2,
PEBP1, RAD23A, ZDHHC14, AKAP8, PPCDC, TERF2IP, SCARNA9, HNRNPUL1, EIF5AL1, GPATCH11, LOC407835, SNORD35B, RNASEH2A, ITGAM, CORO7, DNM2, FOXJ2, HCFC1R1, ABHD3, BOLA2, BAX, SNORA18, SNORD34, TCAF2, PRC1-AS1,
CEP57, POMZP3, CSF1R, TUBG1, THUMPD1, RNF40, MRPS11, MT-TF, BNIP1, VKORC1, ZNF653, ARHGEF9, LOC341056, SNORA40, CD27, MAMSTR, UBE2I, RPL18A, SMG1P2, BCKDK, DDX19A, SGF29, SCG2, BIVM-ERCC5, NAPA-AS1,
AGAP2-AS1, PARP3, LRRC28, CITED1, TMEM143, PDE8A, DNAJC8, SIGLEC10, PRC1, GARIN1A, PCNA-AS1, RHCE, CEP57L1, CMC2, PCNA, VPS25, KDM8, OXA1L, CEP85, ABCB10, FARSB, SNORA70, SLC6A6, SNORD51, NDEL1,
TBK1, SNRPA1, DDX19B, PDSS2, UQCC4, ANKRD36B, PITRM1-AS1, INKA2, PIGA, HAUS7, GPS2, SYP, STAB2, LOC100506634, STOML1, NAPA, TARS3, SCO2, SMG9, AGAP2, ANKRD19P, MIR1909, ZNF785, CBY3, LOC100507520,
MT-CO1, PPP3CC, DPAGT1, MIS12, ACLY, GMPPA, PARN, RELCH, PIGF, NOMO3, VAMP2, SNORD35A, ZNF101, EML2-AS1, HDIP1, MTLN, SEPHS2, GRIP2, RBM44, ETFA, POLR3K, CEP20, MSX1, LINS1, FDX1,
PA2G4P4, TACR2, SLC37A2, ATP6V0A1, CYLD, TMEM38B, CNEP1R1, CHCHD5, CHCHD2, RNASEK, CDS2, COMMD4, RNU2-1, EEF2KMT, NKX3-1, AARSD1, TVP23A, SNORA68, ERCC1, BLOC1S3, GALE, PPP6R1, PRR14, SEPTIN7P2, ERCC5,
SHLD1, SEC61A2, MTRNR2L8, ACAT1, ZNF611, PFKP, HLA-J, ALG14, UMAD1, RPL21, BUD23, COQ7, RPL23AP7, LOC100505564, YJU2, TMEM214, RSU1, CFAP20, MT-TP, TRIM4, SNORD100, SYCE2, DEF8, SNORD5, NLRC3,
MIR3656, LINC01816, TRNAU1AP, TNFAIP8, MT-TA, WHAMM, TEX30, ERN2, MIR4707, AKR7L, SEPTIN7, MIR4695, DDX39A, RFTN2, LCT, MATN1, ST3GAL4, ZIC2, SNORA51, CMC4, RRN3P3, PRR4, LAPTM5, TMEM120A, SPCS2,
GSPT1, SNORD14D, MAPK9, PEX12, EML6, EIF1, SNRNP27, AKR7A3, RP2, SNORD95, NR1D1, NLRP1, KCNJ14, CACNA1A, RPL23P8, PAGR1, WDFY2, NUDT4, CDT1, PQBP1, LBX2, NFATC2IP, APOBEC3A, DEXI, SNORD37,
YY2, MPDU1, EXOSC8, SUV39H1, HLA-G, RNU2-2, PTCD3, FOXD2, SHKBP1, NUP35, STARD3, DCTPP1, B9D2, GET3, SNX17, MSH5, RNASEK-C17orf49, WHAMMP1, TAF1D, GCSH, NR4A2, MTRNR2L1, GLS, BCL7B, PSME3IP1,
PKMYT1, STAM, MED11, TMEM131, ZNF575, RNA28S5, ALG1, CCT6A2P, COG7, CNTF, MIEN1, BOLA2B, AP4B1-AS1, GINS3, CCT6A3P, TRAPPC4, VPS11, PARP11, TAS2R14, PSMC3IP, PPIL4, DNMBP-AS1, DCUN1D3, COLGALT1, ZNF638-IT1,
HLA-F-AS1, MATN1-AS1, BCAN, GSS, GLOD4, CDKN2C, PLK3, CALM3, SNRPD1, LOC143188, ARL6IP1, ATP9B, CD27-AS1, EPS15L1, SLC25A40, XPA, COG6, SKIC8, SNORD32A, PSMA4, TMEM126A, PRPS1, USP15, SOCS6, PREB,
NDUFA6-DT, NCAPH2, IDH3B, LINC00847, PANK2, PITRM1, IDH3A, NUBP1, TMEM107, KIAA0930, DPYSL2, ZNF526, SNED1, HHAT, SMARCE1, LOC440600, INKA1, ARFGAP3, VRK3, PSMB3, EEF1AKMT3, PAQR4, ACAD8, SPC25, POLR3GL,
NOB1, CENPM, IFFO2, NIM1K, STAT4, CYB5B, SNORD14E, SNORA73B, MTRF1, MKNK1-AS1, MRPL46, CRTC3, OPA3, CWC15, ZNF207, NOMO2, MACO1, PCGF1, FAM133B, FKBP14, ZNF576, CRYL1, IGF1R, STX4, DLEU1,
CCDC61, TPSG1, SRSF4, FBXO22-AS1, STAM2, ZNF226, SNORD83B, HPCAL1, TXN2, PITPNM2, LOC100132272, TBL2, LOC644936, LOC728730, PCMT1, SNORD110, MCTS2, DCPS, GALNT1, SAE1, CGAS, WBP4, NUDT7, ZFAS1, POTEI,
LOC100133091, TMEM243, RAN, MT-CO2, MIR4461, SCFD1, EIF2B4, STAT5B, UTP4, AARS1, MSH4, MIA-RAB4B, NPIPB5, MPG, TMEM126B, SSR1, ITGAE, LOC100506596, GCLM, EHBP1, DDX10, PACC1, TRAPPC2L, RAB4B, STK39,
DCBLD1, LOC100652768, CLEC4A, TIRAP, MRM3, LOXL3, ATP6V0B, GRK5, SBDS, SLC31A2, AHCYL2, DHDDS, MESD, FANCI, SLC23A1, SRRM5, TUBG2, INO80C, MED24, CNPY4, CLPP, PAXIP1-DT, ANKRD49, SMIM29, PALB2,
NQO2, FBXO30, PRSS53, RPL26L1, PMM1, LINC00526, SUGT1, EIF4H, CDIPT, NENF, MTMR6, AP1S2, PPIL3, SCG5, WWP2, CPNE5, DTL, ARL4A, ZNG1E, MT-TV, PSMD3, PLPP1, BCLAF3, HIC1, TBC1D10B,
LOC730101, NRM, LOC100506713, NANP, GSEC, EIF3B, MAP3K4, CRNDE, PHF19, BORCS8-MEF2B, PMS2P2, ZNG1B, HAUS4, ZFP1, RPL23AP53, ALDH4A1, CCT6A, NLE1, CLIC1, STX12, STEAP3, SELENOS, ZFAND2A, MAK, DCLRE1C,
FOXD2-AS1, MSH5-SAPCD1, BLVRB, XYLB, PRDX4, ERVK13-1, RASSF5, CENPN, IST1, FTL, POTEJ, LOC100505716, SNORD118, TXNDC11, RPL10, BIRC2, TRMO, KRABD4, RSL1D1, YJU2B, ARHGAP17, PEF1, HSP90AB3P, RPL18, NAIP,
ZNF432, SNORA66, ABCC2, SNORD12C, RPP38-DT, RPP38, TAS2R68P, CCDC82, SNORA73A, BCAP29, EDEM1, METTL9, RBM45, RABGGTB, BTN2A1, LOC100652897, PPP5C, KATNA1, HMGB1, SNORD119, DCLRE1B, MINDY3, MTCP1, BCL2A1, SNORD14C,
DNAJC7, AP5S1, APOBEC3D, UBL7-DT, SFXN5, LINC01011, RFC2, CAMTA2, DGKD, ARRDC2, LBX2-AS1, CENPB, TBC1D2B, MRTO4, GPR3, TTC32, NTAN1, ZNF544, THYN1, PRMT7, CTU2, KIF22, APOL4, LOC100507547, TAOK2,
MT-TC, ZNF823, PHF7, RAB27A, RPS27L, ZNF428, SCAMP2, SGPP1, MAN1B1-DT, TBC1D25, SNORD58C, FBXO48, EI24, FTO, SERPINF1, MANEAL, FLYWCH1, MRPL18, SMDT1, ZNF830, LOC440434, CDKN1A, POLR1G, LCMT1, NCAPD3,
RCC1L, TTLL11, SGTB, PTGDR2, YWHAH-AS1, MYO1H, TRMT1, CPEB2, CRSP8P, ALOX12, KIN, MED26, SNORD45C, DNAJC3, HMGN2, RUNDC1, GIPR, MT-TY, H2AZ2, FNDC8, TGDS, RAB5C, SNORD6
